MP_ABNORMAL_FORAMEN_MAGNUM_MORPHOLOGY
Mus musculus, MSigDB 2026.2.Mm, Mammalian Phenotype Ontology

any structural anomaly of the large orifice in the occipital bone through which the spinal cord passes to the cranial cavity and becomes continuous with the medulla oblongata

Exact source: MP:0010941

Members (8):
Ank, Fgfr3, Fgfrl1, Foxc1, Idua, Ltbp3, Pth1r, Tbx15
